GO term: L-cystine transmembrane transporter activity
Species: Bos taurus
Database: Gene Ontology annotations
Description: Enables the transfer of L-cystine from one side of a membrane to the other.
Identifier: GO:0015184
Parent terms: is a sulfur amino acid transmembrane transporter activity; is a L-amino acid transmembrane transporter activity; is a modified amino acid transmembrane transporter activity
Aspect: molecular function
Evidence codes: IBA biological aspect of ancestor; IEA electronic annotation; ISS sequence or structural similarity

Genes annotated directly (2):
- CTNS (cystinosin, lysosomal cystine transporter): enables, ISS; IBA; IEA
- SLC7A9 (solute carrier family 7 member 9): enables, IEA
